MCF7 Secretory S1 30609389
Homo sapiens, Enrichr library SubCell BarCode

Set type: proteins located in a subcellular compartment
Resource: http://www.subcellbarcode.org/

Genes (583):
ABCA12 ABCA2 ABCA3 ABCA5 ABCB6 ABCB9 ABCC10 ABCD4 ABCG2 ABHD13 ABHD17B ABHD17C ACKR3 ACP2 ACP3 ACVR1B ADGRG6 AGTRAP ANGEL1 ANKRD27 AP1AR APLP2 APOD APP ARFRP1
ARL1 ARL13B ARL8A ARL8B ASPM ATG9A ATP11A ATP11B ATP13A2 ATP13A3 ATP2C1 ATP2C2 ATP6V0A1 ATP6V0A2 ATP6V0C ATP6V0D1 ATP7A ATP7B ATP8A1 ATP9A ATP9B B3GALNT1 B3GALT6 B3GAT3 B3GNT1
B3GNT2 B3GNT3 B3GNT9 B4GALNT1 B4GALT1 B4GALT3 B4GALT4 B4GALT5 BACE1 BACE2 BAMBI BET1 BET1L BICDL1 BICDL2 BLOC1S1 BLZF1 BMERB1 BORCS5 BORCS6 BPNT2 BSPRY C1GALT1 C1GALT1C1 C2CD3
C5orf15 C6orf47 CANT1 CASD1 CAV1 CAV2 CCDC126 CCDC138 CCDC14 CCDC191 CCDC77 CD320 CD63 CHPF CHST10 CHST11 CHST12 CHST14 CHST15 CHST3 CHSY1 CLCN2 CLCN3 CLCN5 CLCN6
CLCN7 CLDN4 CLN3 CLSTN1 CLU CPD CPE CREG2 CSGALNACT1 CSGALNACT2 CST3 CXCL12 CYB561 DAGLB DENND11 DESI2 DIPK1A DIPK2A DLL1 DNAJC13 DNAJC5 DSE DZIP3 EBAG9 ECE1
EFCAB14 ELAPOR1 ELAPOR2 ENDOD1 ENPP4 ENPP5 ENTPD4 ENTPD6 EPDR1 ERGIC2 ERGIC3 ERMAP ERVMER34-1 EXTL2 EXTL3 F3 F5 FAM174B FAM177A1 FAM20C FAM219A FAM234B FAM3C FAM47E-STBD1 FASTK
FBXO34 FKRP FKTN FLOT2 FLT1 FRK FRRS1 FURIN FUT1 FUT8 FUT9 GALNT1 GALNT10 GALNT11 GALNT14 GALNT16 GALNT2 GALNT3 GALNT6 GALNT7 GASK1B GBA1 GCNT1 GINM1 GJB3
GLB1L2 GLCE GLG1 GLT8D1 GM2A GNPTAB GOLGA2 GOLGA5 GOLGB1 GOLIM4 GOLM1 GOLM2 GOLT1B GORASP2 GOSR1 GPR107 GPR108 GPRC5A GPRC5C HERC2 HERC5 HGFAC HGSNAT HS2ST1 HS6ST1
HS6ST2 IGF2R IL13RA1 INHBB ITFG1 ITM2B ITM2C KALRN KCNK1 KCNK6 KDELR3 KIAA0319 KIAA0319L KIAA0753 KIAA2013 KXD1 LAMP1 LAMP2 LAMTOR1 LAMTOR2 LAMTOR3 LAMTOR4 LAPTM4A LARGE1 LARGE2
LDAF1 LDLR LEPROT LEPROTL1 LGR4 LMAN1 LMAN2 LMAN2L LMBRD1 LMBRD2 LMTK2 LNPEP LRCH4 LRP1 LRP10 LRP8 LYSMD4 M6PR MAGEH1 MAN1A1 MAN1A2 MAN1B1 MAN1C1 MAN2A1 MAN2A2
MANEA MANEAL MAP3K12 MATN2 MCOLN2 MCOLN3 MDK MEGF9 MFGE8 MFSD1 MFSD11 MFSD6 MFSD8 MGAT1 MGAT2 MGAT4A MGAT4B MGAT5 MRC2 MREG MTCL2 MUC1 MYO5B MYOF NAALADL2
NAGPA NDFIP1 NDFIP2 NDST1 NDST2 NEURL4 NIPA2 NIPAL1 NPC1 NRSN2 NSF P2RX4 PACC1 PAM PAQR3 PARM1 PI4K2A PI4K2B PIP4P1 PIP4P2 PLD1 PLPP5 PLXDC2 PMEPA1 PODXL
POMGNT1 PPM1L PRG4 PRSS8 PSAP PSEN2 PTGFRN PTPRJ PTTG1IP QSOX1 QSOX2 RAB11A RAB11B RAB11FIP1 RAB11FIP2 RAB14 RAB15 RAB17 RAB19 RAB1A RAB1B RAB25 RAB2A RAB2B RAB30
RAB32 RAB33B RAB39B RAB43 RAB4A RAB6A RAB6B RAB9A RAB9B RABAC1 RDH10 REEP5 RER1 RETREG3 RFFL RFNG RHBDD3 RNF11 RNF13 RNF130 RNF167 RNF19A RNFT1 RNFT2 RRAS
RTN1 RTN3 RTN4 RUNDC1 RUNDC3B RUSC1 RXYLT1 SCAMP1 SCAMP2 SCAMP3 SCAMP4 SCAMP5 SCARB2 SCFD1 SEMA3C SEMA3E SEMA3F SEMA4C SERINC1 SERINC3 SEZ6L2 SFT2D2 SFT2D3 SGMS1 SGMS2
SGSM3 SHISA5 SHISA9 SIDT1 SIDT2 SIGIRR SLC10A3 SLC10A7 SLC11A2 SLC12A4 SLC12A8 SLC12A9 SLC15A4 SLC17A5 SLC20A2 SLC22A17 SLC29A3 SLC2A10 SLC2A13 SLC2A4 SLC2A6 SLC2A8 SLC30A3 SLC30A5 SLC30A6
SLC30A7 SLC35A1 SLC35A2 SLC35A5 SLC35B2 SLC35B3 SLC35C1 SLC35F2 SLC35F5 SLC35F6 SLC37A1 SLC38A1 SLC38A10 SLC38A12 SLC38A7 SLC38A9 SLC39A1 SLC39A3 SLC39A8 SLC41A1 SLC49A4 SLC60A2 SLC61A1 SLC71A1 SLC71A2
SLC7A1 SLC7A6 SLC8B1 SLC9A6 SLC9A7 SLC9A8 SLC9D1 SLCO4C1 SNX30 SNX4 SORCS2 SORL1 SORT1 SPHK2 SPICE1 SPINT2 SPNS1 SPOCK1 SPPL2A SPPL3 SPRYD3 SPRYD7 ST3GAL1 ST3GAL4 ST6GALNAC2
ST6GALNAC4 ST8SIA4 ST8SIA6 STARD3 STARD3NL STC2 STK11IP STK16 STMN3 STOM STOML1 STX10 STX12 STX16 STX3 STX5 STX6 STX7 STX8 SULF1 SULF2 SVIL SYNGR1 SYNGR2 SYNGR4
SYPL1 SYS1 SYT1 SYT7 TBC1D30 TBC1D31 TC2N TCIRG1 TEDC2 TEX2 TFPI2 TFRC TGFBI TGOLN2 THBS1 TM7SF3 TM9SF2 TM9SF3 TM9SF4 TMED1 TMED10 TMED2 TMED3 TMED4 TMED9
TMEM106B TMEM106C TMEM115 TMEM123 TMEM127 TMEM134 TMEM150C TMEM165 TMEM167B TMEM168 TMEM175 TMEM179B TMEM18 TMEM181 TMEM184B TMEM184C TMEM192 TMEM243 TMEM248 TMEM44 TMEM50A TMEM50B TMEM59 TMEM63A TMEM63B
TMEM63C TMEM87A TMEM87B TMEM9B TMF1 TNFRSF21 TPCN1 TPCN2 TPRA1 TPRG1L TPST1 TRIM14 TSPAN3 TSPAN4 TSPAN6 TTC3 TTLL5 TTYH3 TYRP1 UBIAD1 UGCG USP12 USP46 UXS1 VAMP3
VAMP4 VAMP5 VAMP7 VAMP8 VLDLR VSIG10 VTI1A VWA5B2 WBP1 WBP1L WDFY1 WWP1 WWP2 XYLT1 XYLT2 YIF1A YIPF1 YIPF2 YIPF3 YIPF4 YIPF5 YIPF6 ZC3HAV1 ZDHHC13 ZDHHC17
ZDHHC2 ZDHHC21 ZDHHC3 ZDHHC7 ZDHHC9 ZFPL1 ZNF205 ZNF41
